GO term: L-methionine (R)-S-oxide reductase activity
Species: Xenopus tropicalis
Database: Gene Ontology annotations
Description: Catalysis of the reaction: [thioredoxin]-disulfide + L-methionine + H2O = L-methionine (R)-S-oxide + [thioredoxin]-dithiol.
Identifier: GO:0033745
Parent terms: is a oxidoreductase activity, acting on a sulfur group of donors, disulfide as acceptor
Aspect: molecular function
Evidence codes: IEA electronic annotation

Genes annotated directly (3):
- msrb1 (methionine sulfoxide reductase B1): enables, IEA
- msrb2 (methionine sulfoxide reductase B2): enables, IEA
- msrb3 (methionine sulfoxide reductase B3): enables, IEA
